hereditary ataxia
Xenopus tropicalis, Alliance of Genome Resources disease annotations

A neurodegenerative disease that is characterized by slowly progressive incoordination of gait and often associated with poor coordination of hands, speech, and eye movements.

Identifier: DOID:0050951
Synonyms: hereditary ataxias
Parent terms: is a neurodegenerative disease; is a Ataxia
Child terms with annotated genes: cerebellar ataxia (168); spastic ataxia (11); X-linked hereditary ataxia (3); autosomal dominant sensory ataxia 1 (1); episodic ataxia (18)
Evidence codes: IEA electronic annotation

Associated genes (6):
- scyl1 (SCY1-like, kinase-like 1): implicated via orthology, IEA based on Scyl1 (Mmu)
- atg5 (autophagy related 5): implicated via orthology, IEA based on ATG5 (Hsa), Atg5 (Dme)
- cacna1a (calcium channel, voltage-dependent, P/Q type, alpha 1A subunit): implicated via orthology, IEA based on cac (Dme)
- pitrm1 (pitrilysin metallopeptidase 1): implicated via orthology, IEA based on CYM1 (Sce)
- rnf170 (ring finger protein 170): implicated via orthology, IEA based on Rnf170 (Mmu)
- cacna1e (calcium channel, voltage-dependent, R type, alpha 1E subunit): implicated via orthology, IEA based on cac (Dme)

Further genes annotated to more specific terms (183):
frmd4a, bean1, eef2, grm1, coq8a, atxn2, caprin1, itpr1, sptbn2, pum1, kcna6, coq8b, mre11, pmpca, wdr81, vamp1, rere, slc1a5, slc1a7, dnmt1, twnk, thg1l, hspa1a, gfpt1, slc9a1,
syne1, zfhx3, tuba4a, vps13a, tpp1, ca8, cwf19l1, snx13, pik3r5, cacna1g, brf1, fgf14, tdp2, trpc3, polg, itm2b, pld3, coa7, vps13c, atxn1l, syt14, vps41, kcna1, tp63, ppp2r2c,
gfpt2, sptb, kcna7, grid2, hspa1b, LOC100496215, pcna, camta1, aars1, becn1, bax, kcna2, tp73, tardbp, agtr1, itpr2, ppp2r2a, atxn7, th, eef2.2, slc1a3, hsp70, kcna4, atxn7l1, atn1,
ufm1, atm, gdap2, slc18a2, mars2, cacnb4, sptbn4, vps11, prkcg, tbp, vwa3b, chp1, ifng, stub1, mme, slc1a4, fat2, fmr1, sptbn1, pnpla7, sil1, ift140, tgm3l.4, ppp2r2d, tubb2b,
coq4, kcna3, tgm6, scn1a, ccdc88c, mtpap, uba5, l2hgdh, atcay, tubb3, tp53, ankfy1, ttbk2, kif1c, snx14, aars2, thap11, msto1, polr3b, nkx6-2, dab1, pdyn, tubb1, atp2b3, tubb4b,
atxn2l, zfhx4, kars1, atxn10, tubb, slc1a1, snx25, LOC100494223, LOC100497714, atg7, tubb4a, ano10, nptx1, dnajc19, atp8a2, atr, elovl5, samd9l, rpgrip1l, slc1a6, tdp1, itpr3, ppp2r2b, atxn3, prdx3,
afg3l2, kcnd3, rubcn, rab3a, hdac4, top1mt, setx, pnpla6, pnkp, kcna10, zfhx2, aptx, wwox, fxn, frx1l, tbpl2, rnf216, kcna5, il6, xrcc1, vldlr, skor2, nop56, pnpt1, tubb6,
hspa1l, bak1, rfc1, sacs, hspa8, vps13d, hspa2, elovl4
